Compound: adenosine
Species: Homo sapiens
Database: Probes & Drugs

Targets (24):
- ADK (adenosine kinase): biochemical pActivity 5.05
- ADORA1 (adenosine A1 receptor): agonist; biochemical pActivity 7.0; cellular pActivity 6.53
- ADORA2A (adenosine A2a receptor): agonist; biochemical pActivity 6.51; cellular pActivity 6.49
- ADORA2B (adenosine A2b receptor): agonist; biochemical pActivity 4.82; cellular pActivity 4.62
- ADORA3 (adenosine A3 receptor): agonist; biochemical pActivity 6.54; cellular pActivity 6.54
- DOT1L (DOT1 like histone lysine methyltransferase): biochemical pActivity 4.0
- GAPDH (glyceraldehyde-3-phosphate dehydrogenase): biochemical pActivity 4.46
- MAP3K7 (mitogen-activated protein kinase kinase kinase 7): cellular pActivity 4.92
- MAPK1 (mitogen-activated protein kinase 1): biochemical pActivity 4.9
- PI4K2A (phosphatidylinositol 4-kinase type 2 alpha): inhibitor; biochemical pActivity 4.75
- PI4K2B (phosphatidylinositol 4-kinase type 2 beta): inhibitor; biochemical pActivity 4.75
- PI4KA (phosphatidylinositol 4-kinase alpha): biochemical pActivity 4.62
- PI4KB (phosphatidylinositol 4-kinase beta): biochemical pActivity 4.62
- PRKACA (protein kinase cAMP-activated catalytic subunit alpha): biochemical pActivity 4.82
- PRKACB (protein kinase cAMP-activated catalytic subunit beta): biochemical pActivity 4.82
- PRKAR2A (protein kinase cAMP-dependent type II regulatory subunit alpha): biochemical pActivity 4.82
- PRKAR2B (protein kinase cAMP-dependent type II regulatory subunit beta): biochemical pActivity 4.82
- RORC (RAR related orphan receptor C): biochemical pActivity 4.8
- SLC28A1 (solute carrier family 28 member 1): biochemical pActivity 5.5
- SLC28A2 (solute carrier family 28 member 2): biochemical pActivity 5.27
- SLC28A3 (solute carrier family 28 member 3): biochemical pActivity 5.58
- SLC29A1 (solute carrier family 29 member 1 (Augustine blood group)): biochemical pActivity 4.84; cellular pActivity 4.2
- STAT6 (signal transducer and activator of transcription 6): biochemical pActivity 5.9
- TRPM4 (transient receptor potential cation channel subfamily M member 4): blocker
